developmental and epileptic encephalopathy 32
Danio rerio, Alliance of Genome Resources disease annotations

A developmental and epileptic encephalopathy characterized by seizure onset between 5 and 17 months of age resulting in residual neurologic deficits; in some patients seizures may remit or respond to drug treatment, and that has material basis in heterozygous mutation in the KCNA2 gene on chromosome 1p13.

Identifier: DOID:0080416
Synonyms: DEE32; early infantile epileptic encephalopathy 32; EIEE32; KCNA2-related condition; KCNA2-related disorder
Parent terms: is a early infantile epileptic encephalopathy; is a autosomal dominant disease; is a developmental and epileptic encephalopathy
Evidence codes: IEA electronic annotation

Associated genes (1):
- kcna2b (potassium voltage-gated channel subfamily A member 2b): implicated via orthology, IEA based on KCNA2 (Hsa)
